Gene list: Ofloxacin
Species: Homo sapiens
Database: Enrichr library IDG Drug Targets 2022
Set type: protein targets of a drug or compound
Resource: https://drugcentral.org/

Genes (19):
GABRE, GABRB2, CHRM1, GABRD, GABRA1, SLC6A4, GABRA4, GABRA6, GABRP, GABRG3, GABRA3, GABRA2, GABRQ, HRH3, GABRB3, GABRB1, GABRA5, GABRG1, GABRG2
